pitx3
Homo sapiens, Harmonizome dataset GeneRIF Biological Term Annotations

paired-like homeodomain 3. This gene encodes a member of the RIEG/PITX homeobox family, which is in the bicoid class of homeodomain proteins. Members of this family act as transcription factors. This protein is involved in lens formation during eye development. Mutations of this gene have been associated with anterior segment mesenchymal dysgenesis and congenital cataracts. [provided by RefSeq, Jul 2008] (NCBI Entrez Gene Database, 5309)

Set type: biological term
Association: gene-biological term associations from literature-supported statements describing functions of genes
Measurement: association by literature curation

Genes (6):
- BFSP2 (beaded filament structural protein 2)
- FOXE3 (forkhead box E3)
- NR4A2 (nuclear receptor subfamily 4 group A member 2)
- PAX6 (paired box 6)
- PITX3 (paired like homeodomain 3)
- TH (tyrosine hydroxylase)
